Disease: Decreased activity of mitochondrial complex II
Species: Homo sapiens
Database: DisGeNET, all sources
UMLS: C4024705
Class: Finding

Score 0.1 to 0.3 (7):
SDHA, SDHD, ISCU, SLC39A8, TIMM50, IBA57, SDHAF1
